# catenin-TCF7L2 complex

Organism: Canis lupus familiaris
Source: Gene Ontology annotations
Aspect: cellular component
Evidence codes: IBA biological aspect of ancestor; IEA electronic annotation

A protein complex that contains a catenin and TCF7L2 (TCF4), binds to the TCF DNA motif within a promoter element, and is involved in the regulation of WNT target gene transcription.

Genes annotated directly (1):
- TCF7L2 (transcription factor 7 like 2): part of, IBA; IEA

Further genes annotated to more specific terms (2):
CTNNB1, TCF4

Identifier: GO:0071664
Synonyms: catenin-TCF4 complex
Parent terms: is a nuclear protein-containing complex
Child terms with annotated genes: beta-catenin-TCF7L2 complex (3)
